opsin transport
Danio rerio, FishEnrichr library Phenotype GeneRIF Predicted zscore

Set type: genes predicted for the term from their co-expression with genes already linked to it

Genes (73):
cfap53, rab6a, amh, six7, bbs7, ift56, guca1c, gnb5b, opn1sw2, ahi1, inaa, sycp1, gja10b, odad3, aldh1a2, opn1lw1, clstn1, casp2, cntn1b, rnf213a, chrna6, gatd3l, nrl, cdkl1, prok2,
prnpa, mul2, map9, daw1, elovl4b, nusap1, abrab, ttll3, lrp2a, cep72, hs3st3l, sema6d, unc119a1, kif17, guca1ab.1, cep290, eno2, dmrt1, drc4, crhb, foxj1a, thrb, camk1gb, dzip1l, itgb8,
dnaaf11, slc2a10, nme2a, gnb1a, dnaaf4, aqp4, rhol, opn4.1, crb1, piwil1, aspm, ndrg1b, opn1lw2, rbp3, grifin, elavl2, inab, cetn4, cdc14aa, pgr, gsdf, irag2, slc17a7a
